# SLC45A4

Organism: Homo sapiens
Source: miEAA, miRTarBase mature

microRNAs (27):
hsa-miR-1264 hsa-miR-1277-5p hsa-miR-1301-5p hsa-miR-1304-5p hsa-miR-1827 hsa-miR-190a-3p hsa-miR-203a-3p hsa-miR-2116-5p hsa-miR-22-5p hsa-miR-3616-5p hsa-miR-4635 hsa-miR-4677-5p hsa-miR-5011-5p hsa-miR-526b-5p hsa-miR-545-3p hsa-miR-548aj-5p hsa-miR-548f-5p hsa-miR-548g-5p hsa-miR-548l hsa-miR-548n hsa-miR-548p hsa-miR-548x-5p hsa-miR-5691 hsa-miR-573 hsa-miR-6502-5p
hsa-miR-6765-5p hsa-miR-6805-3p
